PMC3236216__F8
Homo sapiens, Harmonizome dataset PFOCR Pathway Figure Associations 2023

Distinct Peripheral Blood RNA Responses to Salmonella in Pigs Differing in Salmonella Shedding Levels: Intersection of IFNG, TLR and miRNA Pathways (Pathway Figure Optical Character Recognition, )

Study: PMC3236216
Link: https://pfocr.wikipathways.org/figures/PMC3236216__F8.html
Set type: pathway

Genes (56):
- ABCA1 (ATP binding cassette subfamily A member 1)
- AIF1 (allograft inflammatory factor 1)
- ANKFY1 (ankyrin repeat and FYVE domain containing 1)
- ATF3 (activating transcription factor 3)
- ATG3 (autophagy related 3)
- ATP6V1C1 (ATPase H+ transporting V1 subunit C1)
- CASP4 (caspase 4)
- CCR5 (C-C motif chemokine receptor 5)
- CD14 (CD14 molecule)
- CD86 (CD86 molecule)
- CEBPB (CCAAT enhancer binding protein beta)
- CEBPD (CCAAT enhancer binding protein delta)
- CFD (complement factor D)
- CTSS (cathepsin S)
- CYBB (cytochrome b-245 beta chain)
- DSC2 (desmocollin 2)
- ETS2 (ETS proto-oncogene 2, transcription factor)
- ETV6 (ETS variant transcription factor 6)
- FES (FES proto-oncogene, tyrosine kinase)
- GADD45A (growth arrest and DNA damage inducible alpha)
- IFNG (interferon gamma)
- IL18 (interleukin 18)
- IL1RN (interleukin 1 receptor antagonist)
- IRF3 (interferon regulatory factor 3)
- IRF9 (interferon regulatory factor 9)
- IRS2 (insulin receptor substrate 2)
- KLF5 (KLF transcription factor 5)
- LCP2 (lymphocyte cytosolic protein 2)
- LGALS3 (galectin 3)
- LMO2 (LIM domain only 2)
- LYZ (lysozyme)
- MCL1 (MCL1 apoptosis regulator, BCL2 family member)
- MPZL1 (myelin protein zero like 1)
- MX1 (MX dynamin like GTPase 1)
- MYD88 (MYD88 innate immune signal transduction adaptor)
- NCF1 (neutrophil cytosolic factor 1)
- NCF4 (neutrophil cytosolic factor 4)
- NFKBIZ (NFKB inhibitor zeta)
- NR1H3 (nuclear receptor subfamily 1 group H member 3)
- PICALM (phosphatidylinositol binding clathrin assembly protein)
- PTK2B (protein tyrosine kinase 2 beta)
- PTPRJ (protein tyrosine phosphatase receptor type J)
- RAB5C (RAB5C, member RAS oncogene family)
- RAB6A (RAB6A, member RAS oncogene family)
- RELA (RELA proto-oncogene, NF-kB subunit)
- SDCBP (syndecan binding protein)
- SDHC (succinate dehydrogenase complex subunit C)
- SOCS3 (suppressor of cytokine signaling 3)
- SOD2 (superoxide dismutase 2)
- SPI1 (Spi-1 proto-oncogene)
- TNFAIP6 (TNF alpha induced protein 6)
- TNFSF10 (TNF superfamily member 10)
- TNFSF13 (TNF superfamily member 13)
- TXNDC12 (thioredoxin domain containing 12)
- TXNRD1 (thioredoxin reductase 1)
- VAV1 (vav guanine nucleotide exchange factor 1)
